# Long upper lip

Organism: Homo sapiens
Source: Human Phenotype Ontology gene annotations

Increased width of the upper lip.

Genes with this phenotype in their diseases (8):
- B3GALT6 (beta-1,3-galactosyltransferase 6): Ehlers-Danlos syndrome, spondylodysplastic type, 2 (OMIM:615349, 3/4); spondyloepimetaphyseal dysplasia with joint laxity, type 1, with or without fractures (OMIM:271640, 3/5)
- RECQL4 (RecQ like helicase 4): Baller-Gerold syndrome (OMIM:218600, 1/6)
- TBL1XR1 (TBL1X/Y related 1): Pierpont syndrome (OMIM:602342); Pierpont syndrome (ORPHA:487825, frequent)
- DIS3L2 (DIS3 like 3'-5' exoribonuclease 2): Perlman syndrome (OMIM:267000)
- SLC35C1 (solute carrier family 35 member C1): Leukocyte adhesion deficiency type II (ORPHA:99843, occasional)
- ARX (aristaless related homeobox): X-linked lissencephaly with abnormal genitalia (OMIM:300215)
- AFF2 (ALF transcription elongation factor 2): FRAXE intellectual disability (OMIM:309548, 1/4)
- TRPS1 (transcriptional repressor GATA binding 1): Trichorhinophalangeal syndrome type 1 (ORPHA:77258, very frequent)

Identifier: HP:0011341
Synonyms: Elongation of upper lip; Increased height of upper lip; Increased vertical length of upper lip
Parent terms: is a Abnormal upper lip morphology
